Organism: Mus musculus
Source: singleCellBase
Tissue: Pancreas

Markers, PMID 32882403 (4):
- Lgfbp7
- Pecam1 (platelet/endothelial cell adhesion molecule 1)
- Cxcl12 (C-X-C motif chemokine ligand 12)
- Cdh5 (cadherin 5)

Markers, PMID 32882403 (3):
Fdgfrb, Lgfbp7, Rgs5

Cell type: Perivascular cells, Pancreas
Subtypes: Perivascular 1; Perivascular 2
Papers: The Gustatory Sensory G-Protein GNAT3 Suppresses Pancreatic Cancer Progression in Mouse
